negative regulation of blood pressure
Homo sapiens, miEAA, miRPathDB GO Biological process mature

microRNAs (4):
hsa-miR-130a-3p, hsa-miR-376c-3p, hsa-miR-125b-1-3p, hsa-miR-490-5p
